Relations of Homo sapiens HNRNPUL2 in curated interaction databases, through Pathway Commons

HNRNPUL2 interacts with AATF (BioGRID) [PMID 31363146]; ACIN1 (BioGRID) [PMID 33961781]; AGRN (BioGRID) [PMID 29872149]; AK3 (BioGRID) [PMID 26344197]; ANKRD54 (BioGRID) [PMID 35271311]; APOBEC3B (BioGRID) [PMID 34004371]; APOBEC3D (IntAct/BioGRID) [PMID 28514442, 33961781]; AQR (BioGRID) [PMID 33961781]; AR (BioGRID) [PMID 35785414]; ATF1 (BioGRID) [PMID 29884807]; ATP1A1 (BioGRID) [PMID 35681168]; ATXN2 (BioGRID) [PMID 33961781]; BARD1 (BioGRID) [PMID 22990118]; BIRC3 (BioGRID) [PMID 30948266]; BRCA1 (BioGRID) [PMID 26831064]; BRD4 (BioGRID) [PMID 32416067]; BTRC (BioGRID) [PMID 25900982, 36199071]; CAMK2A (BioGRID) [PMID 33961781]; CAND1 (IntAct/BioGRID) [PMID 21145461]; CASC3 (BioGRID) [PMID 33961781]; CAVIN1 (BioGRID) [PMID 35831314]; CC2D1A (BioGRID) [PMID 35831314]; CCDC12 (BioGRID) [PMID 33961781]; CDC40 (BioGRID) [PMID 33961781]; CDC42 (BioGRID) [PMID 31478661].
HNRNPUL2 interacts with CDC5L (BioGRID) [PMID 33961781]; CDK18 (IntAct/BioGRID) [PMID 32707033]; CDKN2AIP (BioGRID) [PMID 33961781]; CEP57 (BioGRID) [PMID 23443559]; CFTR (IntAct) [PMID 36012204]; CHD3 (BioGRID) [PMID 28977666]; CHD4 (BioGRID) [PMID 28977666]; CIT (BioGRID) [PMID 31586073]; CLK2 (BioGRID) [PMID 33961781]; CLK3 (BioGRID) [PMID 33961781]; COPS5 (IntAct/BioGRID) [PMID 21145461]; COX15 (IntAct/BioGRID) [PMID 29128334]; CPSF6 (BioGRID) [PMID 35271311]; CRNKL1 (BioGRID) [PMID 33961781]; CRYAB (IntAct/BioGRID) [PMID 26186194, 28514442, 33961781]; CTCF (IntAct/BioGRID) [PMID 34591612]; CUL3 (IntAct/BioGRID) [PMID 21145461, 35563538]; CUL7 (BioGRID) [PMID 24711643]; CWF19L1 (BioGRID) [PMID 33961781]; CWF19L2 (BioGRID) [PMID 33961781]; DCPS (BioGRID) [PMID 29478914]; DDR2 (IntAct/BioGRID) [PMID 35384245]; DDX21 (BioGRID) [PMID 35271311]; DDX39B (BioGRID) [PMID 32989256]; DDX41 (IntAct) [PMID 25920683].
HNRNPUL2 interacts with DHX30 (BioGRID) [PMID 33961781]; DHX36 (BioGRID) [PMID 33961781]; DHX9 (BioGRID) [PMID 35271311]; DNAJC9 (BioGRID) [PMID 35831314]; DROSHA (BioGRID) [PMID 24778252]; DUSP11 (BioGRID) [PMID 33961781]; DUSP14 (BioGRID) [PMID 28675297]; EED (BioGRID) [PMID 24457600]; EEF1D (BioGRID) [PMID 33029523]; EIF2AK2 (IntAct/BioGRID) [PMID 32707033]; EIF4A2 (IntAct) [PMID 17353931]; ELAVL1 (BioGRID) [PMID 29395067]; ELAVL2 (IntAct/BioGRID) [PMID 28514442, 33961781]; ERCC6 (BioGRID) [PMID 31722399]; ERG (BioGRID) [PMID 24591637]; ERLIN2 (BioGRID) [PMID 22939629]; ESR1 (BioGRID) [PMID 23403292]; ESR2 (BioGRID) [PMID 29509190]; ESS2 (BioGRID) [PMID 33961781]; EZH2 (BioGRID) [PMID 36517590]; FAM120A (BioGRID) [PMID 33961781]; FAM136A (IntAct/BioGRID) [PMID 28514442, 33961781]; FANCD2 (BioGRID) [PMID 31180492]; FBXW11 (IntAct/BioGRID) [PMID 25900982, 28514442, 33961781]; FGFR3 (IntAct/BioGRID) [PMID 35384245].
HNRNPUL2 interacts with FLOT2 (BioGRID) [PMID 22939629]; FOXA1 (BioGRID) [PMID 27926873]; FOXB1 (IntAct/BioGRID) [PMID 25609649]; FOXC1 (BioGRID) [PMID 34551306]; FOXE1 (IntAct/BioGRID) [PMID 25609649]; FOXG1 (IntAct/BioGRID) [PMID 25609649]; FOXL1 (IntAct/BioGRID) [PMID 25609649]; FOXL2 (IntAct/BioGRID) [PMID 25609649]; FOXQ1 (IntAct/BioGRID) [PMID 25609649]; FOXS1 (IntAct/BioGRID) [PMID 25609649]; FUS (BioGRID) [PMID 29884807]; GATA4 (BioGRID) [PMID 35182466]; GCFC2 (BioGRID) [PMID 33961781]; GLDC (BioGRID) [PMID 34244482]; H2AX (BioGRID) [PMID 35831314]; HEATR3 (BioGRID) [PMID 35271311]; HNRNPA1 (IntAct/BioGRID) [PMID 17643375, 25324306, 26496610]; HNRNPA2B1 (BioGRID) [PMID 35271311]; HNRNPC (BioGRID) [PMID 33961781]; HNRNPCL1 (BioGRID) [PMID 22939629, 33961781]; HNRNPH1 (BioGRID) [PMID 26760575, 35271311]; HNRNPH2 (IntAct/BioGRID) [PMID 26496610]; HNRNPL (BioGRID) [PMID 33961781, 35271311]; HNRNPR (BioGRID) [PMID 33961781]; HNRNPUL1 (BioGRID) [PMID 22939629].
HNRNPUL2 interacts with HSD17B10 (IntAct/BioGRID) [PMID 29128334]; HSPA5 (BioGRID) [PMID 22939629]; IARS1 (BioGRID) [PMID 22863883]; IGF2BP1 (BioGRID) [PMID 35271311]; IGF2BP2 (BioGRID) [PMID 33961781]; IGF2BP3 (BioGRID) [PMID 22939629]; IL7R (BioGRID) [PMID 23151878]; ILF2 (BioGRID) [PMID 33961781]; ILF3 (BioGRID) [PMID 35271311]; INS (BioGRID) [PMID 32457219]; ISY1 (BioGRID) [PMID 33961781]; ITFG1 (BioGRID) [PMID 25437307]; JUN (IntAct) [PMID 25609649]; KHDRBS1 (IntAct) [PMID 31413325]; KHDRBS2 (BioGRID) [PMID 17643375]; KIF14 (BioGRID) [PMID 31586073]; KIF20A (BioGRID) [PMID 31586073]; KLF15 (IntAct/BioGRID) [PMID 35140242]; KLF8 (IntAct/BioGRID) [PMID 35140242]; KPNB1 (BioGRID) [PMID 35271311]; LARP1 (BioGRID) [PMID 33961781]; LARP1B (BioGRID) [PMID 33961781]; LARP7 (BioGRID) [PMID 29845934, 33961781]; LIN28A (IntAct/BioGRID) [PMID 24778252, 34816099]; LMTK2 (IntAct/BioGRID) [PMID 35384245].
HNRNPUL2 interacts with LMTK3 (IntAct/BioGRID) [PMID 35384245]; LTK (IntAct/BioGRID) [PMID 35384245]; MALAT1 (BioGRID) [PMID 28973437]; MAP1LC3A (IntAct) [PMID 20562859]; MAPRE1 (BioGRID) [PMID 35271311]; MAPT (IntAct) [PMID 35063084]; MATR3 (IntAct/BioGRID) [PMID 26496610, 29511296, 29884807]; MCM5 (BioGRID) [PMID 25963833]; MDC1 (BioGRID) [PMID 22990118]; MECOM (BioGRID) [PMID 30462309]; MEPCE (BioGRID) [PMID 17643375, 29845934, 33961781]; MERTK (IntAct/BioGRID) [PMID 35384245]; MEX3C (BioGRID) [PMID 26471122]; MKI67 (IntAct/BioGRID) [PMID 26949251]; MKRN1 (BioGRID) [PMID 33961781]; MKRN2 (BioGRID) [PMID 33961781]; MOV10 (IntAct/BioGRID) [PMID 30833792, 33961781]; MRPL15 (BioGRID) [PMID 33961781]; MRPS17 (BioGRID) [PMID 33961781]; MRPS2 (BioGRID) [PMID 35831314]; MRPS9 (BioGRID) [PMID 33961781]; MTERF3 (BioGRID) [PMID 33961781]; MYC (BioGRID) [PMID 29467282, 35013218]; MYCN (BioGRID) [PMID 35013218]; MYH9 (BioGRID) [PMID 35831314].
HNRNPUL2 interacts with MYO1E (BioGRID) [PMID 35831314]; NANOG (BioGRID) [PMID 26687479]; NCBP1 (IntAct) [PMID 32960270]; NCBP2 (IntAct) [PMID 32960270]; NCBP3 (IntAct) [PMID 32960270]; NGRN (BioGRID) [PMID 33961781]; NR2C2 (BioGRID) [PMID 30463901]; NTRK1 (BioGRID) [PMID 25921289]; NUDCD2 (BioGRID) [PMID 32665550]; NUPR1 (BioGRID) [PMID 32780723]; OASL (IntAct/BioGRID) [PMID 30833792]; OBSL1 (BioGRID) [PMID 24711643]; PDCD6 (BioGRID) [PMID 26344197]; PDHA1 (IntAct/BioGRID) [PMID 29128334]; PHAX (BioGRID) [PMID 33961781]; PHB1 (BioGRID) [PMID 27025967]; PLEKHA4 (BioGRID) [PMID 31091453]; PPHLN1 (BioGRID) [PMID 33961781]; PRC1 (BioGRID) [PMID 31586073]; PRKN (BioGRID) [PMID 35256949]; PRMT1 (BioGRID) [PMID 34728620]; PRMT8 (IntAct/BioGRID) [PMID 26186194, 28514442, 33961781]; PRR3 (BioGRID) [PMID 33961781]; PSMD1 (BioGRID) [PMID 35831314]; PSPC1 (BioGRID) [PMID 35271311].
HNRNPUL2 interacts with PTCD1 (BioGRID) [PMID 33961781]; PTPN11 (IntAct) [PMID 35384245]; PUM1 (BioGRID) [PMID 33961781]; QKI (BioGRID) [PMID 33961781]; RAB11B (BioGRID) [PMID 22939629]; RALY (BioGRID) [PMID 26344197, 33961781]; RBBP4 (BioGRID) [PMID 35831314]; RBBP6 (BioGRID) [PMID 33961781]; RBBP7 (BioGRID) [PMID 35831314]; RBM19 (BioGRID) [PMID 33961781]; RBM39 (BioGRID) [PMID 28302793, 35271311]; RBM42 (BioGRID) [PMID 35271311]; RBM45 (IntAct/BioGRID) [PMID 26979993, 33961781]; RBM7 (BioGRID) [PMID 33961781]; RBMXL1 (BioGRID) [PMID 33961781]; RC3H1 (BioGRID) [PMID 30209976]; RC3H2 (BioGRID) [PMID 30209976]; RHOA (BioGRID) [PMID 31871319]; RHOBTB1 (BioGRID) [PMID 31871319]; RHOBTB2 (BioGRID) [PMID 31871319]; RHOC (BioGRID) [PMID 31871319]; RHOH (BioGRID) [PMID 31871319]; RIN3 (BioGRID) [PMID 32552912]; RIOK1 (BioGRID) [PMID 21081503]; RMND1 (BioGRID) [PMID 32877691].
HNRNPUL2 interacts with RMND5A (BioGRID) [PMID 29911972]; RND2 (BioGRID) [PMID 31871319]; RNF113A (BioGRID) [PMID 35819319]; RNF169 (IntAct) [PMID 21252943]; RNF2 (BioGRID) [PMID 24457600]; RPL18 (BioGRID) [PMID 26344197]; RPL26L1 (BioGRID) [PMID 33961781]; RPL35A (BioGRID) [PMID 26344197]; RPL5 (BioGRID) [PMID 35271311]; RPS11 (BioGRID) [PMID 35271311]; RPS14 (BioGRID) [PMID 26344197]; RPS26P11 (BioGRID) [PMID 33961781]; RPUSD3 (BioGRID) [PMID 33961781]; RPUSD4 (BioGRID) [PMID 33961781]; RYBP (IntAct) [PMID 34316702]; SAFB2 (BioGRID) [PMID 33961781]; SCARNA22 (BioGRID) [PMID 22751105]; SDHB (BioGRID) [PMID 22939629]; SEC16A (IntAct/BioGRID) [PMID 26496610]; SIRT6 (BioGRID) [PMID 34244565]; SKA3 (BioGRID) [PMID 33106477]; SLC25A17 (BioGRID) [PMID 22939629]; SMARCB1 (IntAct) [PMID 30108113]; SNIP1 (BioGRID) [PMID 30404004]; SNRNP40 (BioGRID) [PMID 37689310].
HNRNPUL2 interacts with SNRNP70 (BioGRID) [PMID 29802200]; SNRPA (BioGRID) [PMID 35271311]; SNRPB (BioGRID) [PMID 35271311]; SNRPC (BioGRID) [PMID 35271311]; SOX2 (BioGRID) [PMID 34732716]; SRP9 (BioGRID) [PMID 35271311]; SRPK2 (IntAct/BioGRID) [PMID 32707033]; SRRM2 (BioGRID) [PMID 33961781]; SRRT (BioGRID) [PMID 33961781]; SRSF12 (BioGRID) [PMID 33961781]; SRSF8 (BioGRID) [PMID 33961781]; SSRP1 (BioGRID) [PMID 35271311]; STAU2 (BioGRID) [PMID 33961781]; STRBP (BioGRID) [PMID 33961781]; SUPV3L1 (BioGRID) [PMID 33961781]; SYNCRIP (BioGRID) [PMID 33961781]; TARDBP (BioGRID) [PMID 20020773]; TEK (IntAct/BioGRID) [PMID 35384245]; TEX101 (IntAct/BioGRID) [PMID 30097533]; TFIP11 (BioGRID) [PMID 33961781]; TGOLN2 (BioGRID) [PMID 35696571]; TMOD3 (BioGRID) [PMID 22939629]; TNRC6C (BioGRID) [PMID 24778252]; TOMM70 (IntAct) [PMID 36217030]; TOP1 (BioGRID) [PMID 35271311].
HNRNPUL2 interacts with TOP2A (BioGRID) [PMID 35271311]; TP53 (BioGRID) [PMID 32807901]; TRA2A (BioGRID) [PMID 33961781]; TRIM25 (BioGRID) [PMID 29117863]; TRIM31 (BioGRID) [PMID 34650049]; TRIM67 (BioGRID) [PMID 36215168]; TRUB2 (BioGRID) [PMID 33961781]; U2SURP (BioGRID) [PMID 33961781]; UBL3 (BioGRID) [PMID 35411049]; UBQLN2 (BioGRID) [PMID 30442662]; UPF1 (BioGRID) [PMID 33961781]; VCP (BioGRID) [PMID 29540532]; WDR5 (BioGRID) [PMID 33022573]; WDR77 (BioGRID) [PMID 28977470]; XAB2 (BioGRID) [PMID 33961781]; YBX1 (IntAct/BioGRID) [PMID 25497084, 33961781]; YBX2 (BioGRID) [PMID 33961781, 35831314]; YBX3 (BioGRID) [PMID 35831314]; YTHDC1 (BioGRID) [PMID 33961781]; ZC3H11A (BioGRID) [PMID 33961781]; ZC3H14 (BioGRID) [PMID 33961781]; ZC3H18 (BioGRID) [PMID 29298432]; ZCCHC8 (BioGRID) [PMID 33961781]; ZFR (BioGRID) [PMID 33961781]; ZNF326 (BioGRID) [PMID 33961781].
HNRNPUL2 interacts with ZNF346 (BioGRID) [PMID 33961781]; ZRANB1 (BioGRID) [PMID 35944360].